GO term: response to chloroquine
Species: Rattus norvegicus
Database: Gene Ontology annotations
Description: Any process that results in a change in state or activity of a cell or an organism (in terms of movement, secretion, enzyme production, gene expression, etc.) as a result of a chloroquine stimulus.
Identifier: GO:1902349
Parent terms: is a response to nitrogen compound
Child terms with annotated genes: cellular response to chloroquine (1)
Aspect: biological process
Evidence codes: ISO sequence orthology

Genes annotated directly (1):
- Mrgprx1 (MAS related GPR family member X1): involved in, ISO

Further genes annotated to more specific terms (1):
- Tlr9 (toll-like receptor 9)
